Organism: Mus musculus
Source: DoRothEA, low-confidence levels D and E
Confidence scale: A (highest, curated) to E (lowest, predicted from motifs or co-expression)

Confidence E, positive mode of regulation (35):
4930503L19Rik, 4933427D14Rik, Abi2, Arhgef33, Arl6, Bbs7, BC017158, BC034090, Cep135, Cep41, Dnal1, Dtwd1, Fam227a, Fgf2, Gdf11, Ggcx, Grm6, Ift56, Intu, Invs, Lrp6, Map3k15, Pcnx4, Rpgrip1l, Stxbp4,
Supt20, Tbc1d19, Tctn1, Trp53bp1, Tub, Usp28, Zfp667, Zfp82, Zfy1, Zfy2

Transcription factor: Zfp454 (zinc finger protein 454)
